Disease: non-syndromic X-linked intellectual disability 63
Species: Drosophila melanogaster
Database: Alliance of Genome Resources disease annotations
Description: A non-syndromic X-linked intellectual disability characterized by moderate to severe nonprogressive intellectual disability in males and moderate intellectual disability to normal intelligence in females that has material basis in heterozygous mutation in the ACSL4 gene on chromosome Xq23.
Identifier: DOID:0112050
Synonyms: ACSL4-RELATED CONDITION; ACSL4-related intellectual disability; INTELLECTUAL DISABILITY, X-LINKED 63; MRX63; MRX68; XLID63
Parent terms: is a non-syndromic X-linked intellectual disability; is a X-linked dominant disease
Evidence codes: IEA electronic annotation

Associated genes (1):
- Acsl (Acyl-CoA synthetase long-chain): implicated, CEA (P{lacW}Acsl<SH0465>|Acsl<KO>) PMID:21307243; CEA (P{PZ}Acsl<05847>|Acsl<KO>) PMID:27656110; CEC (P{lacW}Acsl<k10313>|Df(2R)H3E1) PMID:19617635; 4 more | implicated via orthology, IEA based on ACSL4 (Hsa)
